Disease: corneal edema
Species: Mus musculus
Database: Alliance of Genome Resources disease annotations
Description: An excessive amount of fluid in the cornea due to damage of the epithelium or endothelium causing decreased visual acuity.
Identifier: DOID:11030
Synonyms: corneal edemas; corneal oedema
Parent terms: is a corneal disease
Evidence codes: IEA electronic annotation

Associated genes (1):
- Il1a (interleukin 1 alpha): marker via orthology, IEA based on IL1A (Hsa)
